# hydrolase activity, hydrolyzing O-glycosyl compounds

Organism: Rattus norvegicus
Source: Gene Ontology annotations
Aspect: molecular function
Evidence codes: IBA biological aspect of ancestor; IEA electronic annotation; ISO sequence orthology

Catalysis of the hydrolysis of any O-glycosyl bond.

Genes annotated directly (2):
- Adprs (ADP-ribosylserine hydrolase): enables, IEA; ISO
- Abhd10 (abhydrolase domain containing 10, depalmitoylase): enables, IBA; ISO

Genes annotated directly: enables, IEA (31):
- Kl (Klotho)
- Glb1l (galactosidase, beta 1-like)
- Bin2a (beta-galactosidase-like protein)
- Lctl (lactase-like)
- Gaa (alpha glucosidase)
- Klb (klotho beta)
- Si (sucrase-isomaltase)
- Gla (galactosidase, alpha)
- Glb1l2 (galactosidase, beta 1-like 2)
- Gusb (glucuronidase, beta)
- Hexa (hexosaminidase subunit alpha)
- Lct (lactase)
- Gbe1 (1,4-alpha-glucan branching enzyme 1)
- Idua (alpha-L-iduronidase)
- Gne (glucosamine (UDP-N-acetyl)-2-epimerase/N-acetylmannosamine kinase)
- Hexd (hexosaminidase D)
- Gba2 (glucosylceramidase beta 2)
- Naga (alpha-N-acetylgalactosaminidase)
- Glb1l3 (galactosidase, beta 1-like 3)
- Mgam (maltase-glucoamylase)
- Chia (chitinase, acidic)
- Manba (mannosidase beta)
- Gba3 (glucosylceramidase beta 3)
- Chit1 (chitinase 1)
- Myorg (myogenesis regulating glycosidase)
- Ganab (glucosidase II alpha subunit)
- Glb1 (galactosidase, beta 1)
- Mgam2 (maltase-glucoamylase 2)
- Ganc (glucosidase, alpha; neutral C)
- Ctbs (chitobiase)
- Hexb (hexosaminidase subunit beta)

Further genes annotated to more specific terms (58):
- Agl (amylo-alpha-1,6-glucosidase and 4-alpha-glucanotransferase)
- Amy1 (amylase alpha 1)
- Amy2a3 (amylase 2a3)
- Cemip (cell migration inducing hyaluronidase 1)
- Cemip2 (cell migration inducing hyaluronidase 2)
- Edem1 (ER degradation enhancing alpha-mannosidase like protein 1)
- Edem2 (ER degradation enhancing alpha-mannosidase like protein 2)
- Edem3 (ER degradation enhancing alpha-mannosidase like protein 3)
- Engase (endo-beta-N-acetylglucosaminidase)
- Fuca1 (alpha-L-fucosidase 1)
- Fuca2 (alpha-L-fucosidase 2)
- Galc (galactosylceramidase)
- Gba1 (glucosylceramidase beta 1)
- Gm2a (ganglioside GM2 activator)
- Hpse (heparanase)
- Hyal1 (hyaluronidase 1)
- Hyal2 (hyaluronidase 2)
- Hyal3 (hyaluronidase 3)
- Hyal4 (hyaluronidase 4)
- Hyal5 (hyaluronoglucosaminidase 5)
- Hyal6 (hyaluronoglucosaminidase 6)
- Lalba (lactalbumin, alpha)
- LOC103689940 (pancreatic alpha-amylase-like)
- LOC120100609 (pancreatic alpha-amylase-like)
- LOC120100610 (pancreatic alpha-amylase-like)
- Lyc2 (lysozyme C type 2)
- Lyg1 (lysozyme G1)
- Lyg2 (lysozyme G2)
- Lyz2 (lysozyme 2)
- Lyzl1 (lysozyme-like 1)
- Lyzl6 (lysozyme-like 6)
- Man1a1 (mannosidase, alpha, class 1A, member 1)
- Man1a2 (mannosidase, alpha, class 1A, member 2)
- Man1b1 (mannosidase, alpha, class 1B, member 1)
- Man1c1 (mannosidase, alpha, class 1C, member 1)
- Man2a1 (mannosidase, alpha, class 2A, member 1)
- Man2a2 (mannosidase, alpha, class 2A, member 2)
- Man2b1 (mannosidase, alpha, class 2B, member 1)
- Man2b2 (mannosidase, alpha, class 2B, member 2)
- Man2c1 (mannosidase, alpha, class 2C, member 1)
- Manea (mannosidase, endo-alpha)
- Maneal (mannosidase, endo-alpha-like)
- Mogs (mannosyl-oligosaccharide glucosidase)
- Naglu (N-acetyl-alpha-glucosaminidase)
- Neu1 (neuraminidase 1)
- Neu2 (neuraminidase 2)
- Neu3 (neuraminidase 3)
- Neu4 (neuraminidase 4)
- Oga (O-GlcNAcase)
- Otog (otogelin)
- Otogl (otogelin-like)
- Parg (poly (ADP-ribose) glycohydrolase)
- Pgghg (protein-glucosylgalactosylhydroxylysine glucosidase)
- RGD1306474 (similar to RIKEN cDNA 9530003J23)
- Spaca5 (sperm acrosome associated 5)
- Spam1 (sperm adhesion molecule 1)
- Treh (trehalase)
- Ugt1a6a (UDP glucuronosyltransferase family 1 member A6a)

Identifier: GO:0004553
Synonyms: O-glucosyl hydrolase activity
Parent terms: is a hydrolase activity, acting on glycosyl bonds
Child terms with annotated genes: lactase activity (1); lysozyme activity (9); L-iduronidase activity (1); beta-fructofuranosidase activity (3); chitinase activity (3); poly(ADP-ribose) glycohydrolase activity (2); mannosidase activity (15); galactosidase activity (9); glucosidase activity (13); trehalase activity (1); fucosidase activity (2); hexosaminidase activity (16); amylase activity (6); alpha-sialidase activity (4); glycosylceramidase activity (5); heparanase activity (1); mannosyl-glycoprotein endo-beta-N-acetylglucosaminidase activity (1); alpha-L-arabinofuranosidase activity (2); glucuronidase activity (5); xylanase activity (1); [protein]-3-O-(N-acetyl-D-glucosaminyl)-L-serine/L-threonine O-N-acetyl-alpha-D-glucosaminase activity (1); phlorizin hydrolase activity (1)
